Organism: Pseudomonas aeruginosa PAO1
Source: Gene Ontology annotations
Aspect: biological process
Evidence codes: IBA biological aspect of ancestor; IDA direct assay; IMP mutant phenotype; NAS non-traceable author statement

Genes annotated directly (5):
- algP (alginate regulatory protein AlgP): involved in, NAS PMID:1698761
- arr (aminoglycoside response regulator): involved in, IDA PMID:16121184; IBA
- PA5003 (hypothetical protein): involved in, IDA PMID:21700666
- rsmA (carbon storage regulator): involved in, IMP PMID:20735777
- crc (catabolite repression control protein): involved in, IMP PMID:10629189

Genes annotated directly: involved in, IBA (11):
- PA2200 (hypothetical protein)
- PA3819 (hypothetical protein)
- PA3825 (hypothetical protein)
- PA2567 (hypothetical protein)
- PA0861 (hypothetical protein)
- PA3311 (signaling protein)
- PA1433 (hypothetical protein)
- PA2133 (hypothetical protein)
- PA5442 (hypothetical protein)
- fimX (protein FimX)
- bifA (protein BifA)

Further genes annotated to more specific terms (29):
- aceA (isocitrate lyase)
- algB (two-component response regulator AlgB)
- algQ (anti-RNA polymerase sigma 70 factor)
- algR (alginate biosynthesis regulatory protein AlgR)
- algU (RNA polymerase sigma factor AlgU)
- ampR (transcriptional regulator AmpR)
- amrZ (alginate and motility regulator Z)
- bfiS (protein BfiS)
- bfmR (protein BfmR)
- cbrA (two-component sensor CbrA)
- cheY (chemotaxis protein CheY)
- fleR (two-component response regulator)
- gacA (response regulator GacA)
- mifR (DNA-binding response regulator MifR)
- mvaT (transcriptional regulator MvaT)
- PA1242 (hypothetical protein)
- PA2523 (two-component response regulator)
- PA2780 (hypothetical protein)
- PA3345 (hypothetical protein)
- PA4108 (cyclic di-GMP phosphodiesterase)
- PA4332 (hypothetical protein)
- PA4354 (hypothetical protein)
- PA4781 (cyclic di-GMP phosphodiesterase)
- PA4843 (two-component response regulator)
- PA4857 (hypothetical protein)
- pprB (two-component response regulator PprB)
- rpoN (RNA polymerase factor sigma-54)
- rpoS (RNA polymerase sigma factor RpoS)
- rsaL (regulatory protein RsaL)

GO term: regulation of single-species biofilm formation
Any process that modulates the frequency, rate or extent of single-species biofilm formation.
Identifier: GO:1900190
Parent terms: is a regulation of cellular process
Regulates: regulates single-species biofilm formation
Child terms with annotated genes: negative regulation of single-species biofilm formation (13); positive regulation of single-species biofilm formation (16); regulation of single-species biofilm formation on inanimate substrate (19)
